Organism: Macaca mulatta
Source: Gene Ontology annotations
Aspect: molecular function
Evidence codes: IBA biological aspect of ancestor; IEA electronic annotation

Genes annotated directly (5):
- EDEM1: enables, IBA
- EDEM2: enables, IBA
- MAN2B1 (mannosidase alpha class 2B member 1): enables, IEA; IBA
- MAN2B2 (mannosidase alpha class 2B member 2): enables, IEA; IBA
- MAN2C1 (mannosidase alpha class 2C member 1): enables, IEA; IBA

Genes annotated directly: enables, IBA; IEA (4):
- MAN2A1 (mannosidase alpha class 2A member 1)
- MAN2A2 (mannosidase alpha class 2A member 2)
- MANEA (mannosidase endo-alpha)
- MANEAL (mannosidase endo-alpha like)

Further genes annotated to more specific terms (5):
MAN1B1 MAN1A2 MAN1C1 MAN1A1 EDEM3

GO term: alpha-mannosidase activity
Catalysis of the hydrolysis of terminal, non-reducing alpha-D-mannose residues in alpha-D-mannosides.
Identifier: GO:0004559
Parent terms: is a mannosidase activity
Child terms with annotated genes: glycoprotein endo-alpha-1,2-mannosidase activity (1); mannan endo-1,6-alpha-mannosidase activity (1); mannosyl-oligosaccharide mannosidase activity (8)
